Gene list: vesicle-mediated transport
Species: Homo sapiens
Database: Harmonizome dataset GO Biological Process Annotations 2015
Description: A cellular transport process in which transported substances are moved in membrane-bounded vesicles; transported substances are enclosed in the vesicle lumen or located in the vesicle membrane. The process begins with a step that directs a substance to the forming vesicle, and includes vesicle budding and coating. Vesicles are then targeted to, and fuse with, an acceptor membrane. (Gene Ontology, GO_0016192)
Link: http://amigo.geneontology.org/amigo/term/GO:0016192
Set type: biological process

Genes (949):
A2M, AAK1, ABCA12, ABCA7, ABCC4, ABL2, ACHE, ACKR2, ACKR3, ACKR4, ACR, ACTN1, ACTN2, ACTN4, ACTR1A, ADAMTS9, ADM, ADORA1, ADORA2A, ADRB2, ADRB3, AHI1, AHSG, AKAP3, AKTIP,
ALB, ALDOA, ALOX15, AMBP, AMN, AMPH, ANK1, ANK3, ANKFY1, ANKRD27, ANKRD50, ANXA11, ANXA3, AP1B1, AP1G1, AP1G2, AP1M1, AP1M2, AP1S1, AP1S2, AP1S3, AP2A1, AP2A2, AP2B1, AP2M1,
AP2S1, AP3B1, AP3B2, AP3D1, AP3M1, AP3M2, AP3S1, AP3S2, AP4B1, AP4E1, AP4M1, AP5M1, APLP1, APOA1, APOB, APOBR, APOE, APOL1, APP, ARAP3, ARC, ARCN1, ARF1, ARF3, ARF4,
ARF5, ARF6, ARFGAP1, ARFGAP2, ARFGAP3, ARFGEF1, ARFGEF2, ARFGEF3, ARFRP1, ARHGAP27, ARHGAP44, ARL1, ARL3, ARL4C, ARR3, ARRB1, ARRB2, ASGR1, ASGR2, ATL2, ATL3, ATP6V1H, ATP9A, ATP9B, AXL,
BBS1, BBS2, BCAP29, BCAP31, BCAS3, BCL2L1, BET1, BET1L, BIN1, BLOC1S1, BLOC1S2, BLOC1S3, BLOC1S4, BLOC1S5, BLOC1S6, BLZF1, BNIP1, BRPF3, BRSK2, C2CD4A, C2CD4B, C9orf72, CACFD1, CACNA1A, CACNA1C,
CADPS, CALCR, CALCRL, CALR, CALU, CALY, CANX, CAP1, CAV1, CAV2, CAV3, CCDC22, CCDC93, CCL3, CCL5, CCL8, CCR1, CD14, CD163, CD163L1, CD209, CD300LG, CD302, CD36, CD5,
CD5L, CD6, CD63, CD9, CD93, CDC42SE1, CDC42SE2, CDC7, CDK16, CDK5, CEACAM4, CEBPE, CECR2, CETP, CFD, CFI, CFL1, CHGA, CHIC2, CHMP1A, CHMP5, CHP1, CLCN5, CLEC10A, CLEC4F,
CLEC4M, CLEC9A, CLINT1, CLN3, CLTA, CLTB, CLTC, CLTCL1, CLU, CNIH1, CNIH4, CNTN2, COG1, COG2, COG3, COG4, COG5, COG6, COG7, COL1A1, COL1A2, COL3A1, COL4A1, COL4A2, COLEC11,
COLEC12, COMMD1, COPA, COPB1, COPB2, COPE, COPG1, COPG2, COPS5, COPZ1, COPZ2, CORO1A, CORO1C, CPLANE2, CPLX1, CPLX2, CPLX3, CPLX4, CPNE1, CPNE3, CPNE6, CREB3L2, CRHBP, CSNK1A1, CSNK1A1L,
CSNK1D, CSNK1G1, CSNK1G2, CSNK1G3, CTNNB1, CTTN, CUBN, CUL3, CXCL16, CXCL8, CXCR1, CXCR2, CYTH1, CYTH2, CYTH3, CYTH4, DAB2, DBNL, DCTN1, DDC, DENND1A, DENND2A, DENND5A, DGKD, DMBT1,
DNAJC5, DNAJC6, DNER, DNM1, DNM1L, DNM2, DNM3, DOC2A, DOC2B, DOCK2, DOP1B, DPYSL2, DRD2, DRD3, DTNBP1, EEA1, EGF, EHD1, EHD2, EHD3, EHD4, ELANE, ELMO3, ELMOD1, ELMOD2,
ELMOD3, EMP2, ENDOU, ENPP1, ENPP2, ENPP3, ENTR1, EPG5, EPN1, EPN2, EPS15, EPS15L1, EQTN, ERC1, ERGIC1, ERGIC2, ERGIC3, ESYT2, EVI5, EXOC1, EXOC2, EXOC3, EXOC3L1, EXOC3L2, EXOC3L4,
EXOC5, EXOC7, EZR, F13A1, F5, F8, FBXO8, FCGRT, FCHO1, FCHO2, FGA, FGB, FGFR2, FGG, FHIP1B, FKBP15, FLNA, FMN2, FN1, FNBP1, FNBP1L, FOLR1, FTH1, FTL, GABARAPL2,
GAK, GAPVD1, GAS6, GATA2, GBF1, GCC1, GCC2, GCGR, GDI2, GGA1, GGA2, GGA3, GHR, GLRA1, GLRB, GOLGA1, GOLGA3, GOLGA4, GOLGA5, GOLGA7, GOLPH3, GOLT1A, GOLT1B, GOPC, GOSR1,
GOSR2, GP2, GPIHBP1, GRB2, GRIA1, GRK2, GRK3, GRK4, HABP4, HAP1, HBB, HCK, HGF, HHIPL1, HIP1, HIP1R, HOOK1, HOOK2, HOOK3, HP, HPR, HPX, HRAS, HRG, HSP90AA1,
HSP90B1, HSPA5, HSPA8, HSPH1, HTR1B, HTR2B, HTT, HYOU1, ICAM5, IGF1, IGF2, IGF2R, ILDR1, INPPL1, IQSEC1, IQSEC2, IQSEC3, IRF8, ITGA2B, ITGAV, ITGB3, ITSN1, ITSN2, JAGN1, KALRN,
KDELR1, KDELR2, KDELR3, KIF13A, KIF16B, KIF17, KIF1A, KIF1B, KIF1C, KIF20A, KIT, KLHL12, KLHL20, KLRF2, KNG1, KRT18, KXD1, LAMP1, LAMP2, LAT, LAT2, LDLR, LDLRAD3, LDLRAP1, LEFTY2,
LGALS3BP, LGI3, LILRB1, LIN7A, LIN7B, LIN7C, LLGL1, LLGL2, LMAN1, LMAN2, LMAN2L, LMBR1L, LMBRD1, LMF1, LMTK2, LOXL2, LOXL3, LOXL4, LRP1, LRP10, LRP12, LRP1B, LRP2, LRP3, LRP4,
LRP5, LRP6, LRP8, LRPAP1, LRRK2, LRSAM1, LYN, LYST, M6PR, MACF1, MAPK1, MAPK3, MAPK8IP1, MAPK8IP3, MAPKAPK2, MAPKAPK3, MARCHF2, MARCHF3, MARCO, MASP1, MCFD2, MERTK, MFSD2A, MIA3, MIB1,
MICAL3, MICALL1, MICALL2, MILR1, MITD1, MLC1, MMRN1, MON1B, MON2, MPPE1, MRC1, MRC2, MRGPRX2, MSR1, MYH10, MYO1B, MYO1D, MYO1E, MYO1F, MYO1G, MYO5A, MYO5B, MYO6, NAPA, NAPG,
NBAS, NCALD, NECAP1, NECAP2, NEDD4, NKD2, NLGN3, NME1, NOSTRIN, NPC1, NR1H3, NRBP1, NSF, OLR1, OPHN1, OPTN, OSBPL1A, OSBPL5, OTOF, P2RX7, PACS1, PACSIN1, PACSIN2, PACSIN3, PAK1,
PCLO, PCSK4, PDGFA, PDGFB, PDIA6, PDLIM7, PDZD11, PECAM1, PF4, PFN1, PGBD1, PHETA1, PHETA2, PI4K2A, PI4KB, PICALM, PICK1, PIGR, PIK3C2A, PIK3C3, PIK3CD, PIK3CG, PIKFYVE, PIP5K1A, PIP5K1C,
PKDREJ, PLA2G3, PLA2R1, PLCD4, PLD2, PLD4, PLEK, PLG, PLIN3, POPDC1, PPBP, PPIA, PPP3CB, PPT1, PREB, PRG4, PRKCI, PRKD1, PROS1, PRSS12, PSAP, PSD, PSD2, PSD3, PSD4,
PSTPIP1, PUM1, PYCARD, RAB10, RAB11A, RAB11B, RAB11FIP1, RAB11FIP2, RAB11FIP3, RAB11FIP5, RAB13, RAB14, RAB17, RAB1A, RAB1B, RAB22A, RAB25, RAB26, RAB27A, RAB27B, RAB29, RAB2A, RAB2B, RAB31, RAB33B,
RAB34, RAB35, RAB39B, RAB3A, RAB3B, RAB3C, RAB3D, RAB41, RAB43, RAB5A, RAB5B, RAB5C, RAB6A, RAB6B, RAB6C, RAB7A, RAB7B, RAB8A, RAB8B, RAB9A, RAB9B, RABEP1, RABEP2, RABEPK, RABGEF1,
RALA, RAMP1, RAMP2, RAMP3, RANGRF, RAPGEF4, RARA, RASGRP1, RBSN, REPS1, RER1, RGP1, RGPD1, RGPD2, RGPD3, RGPD4, RGPD8, RHOBTB3, RIC1, RIMS1, RIMS2, RIMS3, RIMS4, RIN1, RIN2,
RIN3, RINL, RINT1, RNF126, ROPN1B, RP2, RPH3A, RPH3AL, RTN3, RUBCN, RUFY1, S100A13, SAA1, SAR1A, SAR1B, SBSPON, SCAMP1, SCAMP2, SCAMP3, SCAMP5, SCARA3, SCARA5, SCARB1, SCARF1, SCARF2,
SCFD1, SCG3, SCGB3A2, SCIN, SCRIB, SCRN1, SCRN2, SCRN3, SCYL1, SCYL2, SDF4, SEC13, SEC22A, SEC22B, SEC22C, SEC23A, SEC23B, SEC24A, SEC24B, SEC24C, SEC24D, SEC31A, SEC31B, SELP, SERPINA1,
SERPINE1, SERPINF2, SERPING1, SFT2D1, SFT2D2, SFT2D3, SFTPD, SGIP1, SGSM2, SGSM3, SH3BP4, SH3D19, SH3GL1, SH3GL2, SH3GL3, SH3KBP1, SHH, SIGLEC1, SLC11A1, SLC17A9, SLC18A2, SLC30A6, SNAP23, SNAP25, SNAP29,
SNAPIN, SNCA, SNF8, SNX1, SNX10, SNX11, SNX12, SNX16, SNX17, SNX18, SNX2, SNX27, SNX30, SNX32, SNX33, SNX4, SNX5, SNX6, SNX7, SNX8, SNX9, SOD1, SORL1, SORT1, SPAG9,
SPARC, SPAST, SPESP1, SPIRE1, SPIRE2, SPTBN1, SPTBN2, SPTBN4, SRC, SRCIN1, SRGN, SSC4D, SSC5D, STAB1, STAB2, STEAP2, STEAP3, STON2, STX10, STX11, STX16, STX17, STX18, STX1A, STX2,
STX4, STX5, STX6, STX8, STXBP1, STXBP2, STXBP3, STXBP5, STXBP5L, STXBP6, SURF4, SUSD2, SYCN, SYNJ1, SYNRG, SYP, SYS1, SYT1, SYT10, SYT11, SYT12, SYT13, SYT14, SYT16, SYT17,
SYT2, SYT3, SYT4, SYT5, SYT6, SYT7, SYT8, SYT9, SYTL1, SYTL2, SYTL3, SYTL4, SYTL5, TAPBP, TBC1D10A, TBC1D10B, TBC1D10C, TBC1D14, TBC1D17, TBC1D20, TBC1D4, TBC1D5, TC2N, TEX261, TF,
TFR2, TFRC, TGFB1, TGFB2, TGFB3, TGFBR2, TGFBRAP1, TGM2, TH, THBS1, TIMP1, TINAG, TINAGL1, TLN1, TMED10, TMED2, TMED9, TMEM115, TMEM79, TMPRSS13, TMPRSS15, TMPRSS2, TMPRSS3, TMPRSS4, TMPRSS5,
TMSB4X, TNFAIP2, TNK2, TNP2, TOM1, TOR1A, TRAPPC1, TRAPPC10, TRAPPC11, TRAPPC12, TRAPPC2, TRAPPC2L, TRAPPC3, TRAPPC3L, TRAPPC4, TRAPPC5, TRAPPC6A, TRAPPC6B, TRAPPC8, TRIM27, TRIM36, TRIM72, TRIM9, TRIP10, TRIP11,
TSC2, TTN, TUB, TUBA4A, TULP1, TUSC2, TXLNA, TXNDC5, TYRO3, UBE2O, UBE3A, ULK1, UNC119, UNC13C, UNC13D, USE1, USO1, USP20, USP33, USP6NL, UVRAG, VAMP1, VAMP2, VAMP3, VAMP4,
VAMP5, VAMP7, VAMP8, VAPA, VAPB, VCL, VCP, VEGFA, VEGFB, VEGFC, VEGFD, VLDLR, VMP1, VPS11, VPS13A, VPS26A, VPS26B, VPS29, VPS33A, VPS33B, VPS35, VPS35L, VPS39, VPS41, VPS4A,
VPS4B, VPS51, VPS53, VPS54, VRK1, VRK2, VRK3, VTA1, VTI1A, VTI1B, VTN, VWF, WASHC1, WASHC2A, WASHC2C, WDR1, WHAMM, YIF1A, YIPF5, YKT6, ZFPL1, ZFYVE9, ZP4, ZW10
